Compounds and their targets, Probes & Drugs
Organism: Homo sapiens

VJ115: CNR1 (biochemical pActivity 6.27); CNR2 (cellular pActivity 7.26)
PD020018: CNR1 (biochemical pActivity 6.29)
PD092452: CNR1 (biochemical pActivity 6.35; cellular pActivity 6.34); CNR2 (cellular pActivity 5.91)
NNEI: CNR1 (biochemical pActivity 6.35; cellular pActivity 8.45); CNR2 (cellular pActivity 7.55)
SR-144528: CNR1 (biochemical pActivity 6.36; cellular pActivity 7.88); CNR2 (biochemical pActivity 8.51; cellular pActivity 7.86)
CB1R Allosteric modulator 5: CNR1 (biochemical pActivity 6.37)
JWH-315: CNR1 (biochemical pActivity 6.37); CNR2 (biochemical pActivity 6.74)
JWH-313: CNR1 (biochemical pActivity 6.38); CNR2 (biochemical pActivity 6.44)
PD187566: CNR1 (biochemical pActivity 6.39)
JWH-156: CNR1 (biochemical pActivity 6.39); CNR2 (biochemical pActivity 6.98)
PD089826: CNR1 (biochemical pActivity 6.3; cellular pActivity 6.21); CNR2 (cellular pActivity 5.0)
JWH 031: CNR1 (biochemical pActivity 6.4)
AM-1714: CNR1 (biochemical pActivity 6.4); CNR2 (biochemical pActivity 9.09)
JWH 081 2-methoxynaphthyl isomer: CNR1 (biochemical pActivity 6.42); CNR2 (biochemical pActivity 8.14)
Arachidonoyl Serinol: CNR1 (biochemical pActivity 6.44)
N-(4-methoxyphenethyl)oleamide: CNR1 (biochemical pActivity 6.46)
exo-THC (CRM): CNR1 (biochemical pActivity 6.48); CNR2 (biochemical pActivity 6.48)
JWH-347: CNR1 (biochemical pActivity 6.48); CNR2 (biochemical pActivity 6.77)
A-796260: CNR1 (biochemical pActivity 6.48; cellular pActivity 6.05); CNR2 (biochemical pActivity 9.11; cellular pActivity 8.34)
PD218206: CNR1 (biochemical pActivity 6.4; cellular pActivity 6.1)
VER-82490: CNR1 (biochemical pActivity 6.4; cellular pActivity 6.49); CNR2 (cellular pActivity 7.24)
JWH-344: CNR1 (biochemical pActivity 6.51); CNR2 (biochemical pActivity 6.66)
PD055738: CNR1 (biochemical pActivity 6.52); CNR2 (biochemical pActivity 5.74)
CANNABIDIVARIN: CNR1 (biochemical pActivity 6.53); CNR2 (biochemical pActivity 7.48)
METHANANDAMIDE: CNR1 (biochemical pActivity 6.55)
A-836339: CNR1 (biochemical pActivity 6.57; cellular pActivity 6.57); CNR2 (biochemical pActivity 9.19; cellular pActivity 9.19)
JWH-345: CNR1 (biochemical pActivity 6.58); CNR2 (biochemical pActivity 6.76)
PD092450: CNR1 (biochemical pActivity 6.61); CNR2 (biochemical pActivity 5.96)
PD163242: CNR1 (biochemical pActivity 6.62); CNR2 (biochemical pActivity 7.09)
CB2R/FAAH modulator-1: CNR1 (biochemical pActivity 6.62; cellular pActivity 6.31); FAAH (biochemical pActivity 5.4); CNR2 (biochemical pActivity 7.83; cellular pActivity 6.91)
S-1 Methanandamide: CNR1 (biochemical pActivity 6.64); CNR2 (biochemical pActivity 5.08)
JWH 073 N-(4-hydroxybutyl) metabolite: CNR1 (biochemical pActivity 6.65)
CAY10508: CNR1 (biochemical pActivity 6.66)
PD241292: CNR1 (biochemical pActivity 6.66)
JWH-348: CNR1 (biochemical pActivity 6.66); CNR2 (biochemical pActivity 7.28)
Stearoyl Ethanolamide: CNR1 (biochemical pActivity 6.66); GPR119 (agonist)
JWH-405: CNR1 (biochemical pActivity 6.71); CNR2 (biochemical pActivity 6.81)
Arachidonoyl Ethanolamide Phosphate: CNR1 (biochemical pActivity 6.72)
Dihomo-γ-linolenoyl ethanolamide: CNR1 (biochemical pActivity 6.74)
PD187470: CNR1 (biochemical pActivity 6.75)
